mammary gland epithelial cell differentiation
Canis lupus familiaris, Gene Ontology annotations

The process in which a relatively unspecialized epithelial cell becomes a more specialized epithelial cell of the mammary gland.

Identifier: GO:0060644
Parent terms: is a epithelial cell differentiation; part of mammary gland epithelium development
Child terms with annotated genes: epithelial cell differentiation involved in mammary gland alveolus development (2)
Aspect: biological process
Evidence codes: IEA electronic annotation

Genes annotated directly: involved in, IEA (5):
- ERBB4 (erb-b2 receptor tyrosine kinase 4)
- IRF6 (interferon regulatory factor 6)
- LATS1 (large tumor suppressor kinase 1)
- LBH (LBH regulator of WNT signaling pathway)
- ZNF703 (zinc finger protein 703)

Further genes annotated to more specific terms (2):
- FOXB1 (forkhead box B1)
- ID2 (inhibitor of DNA binding 2)
